Compound: DROTAVERINE
Species: Homo sapiens
Database: Probes & Drugs

Targets (23):
- ABCB11 (ATP binding cassette subfamily B member 11): biochemical pActivity 4.43; cellular pActivity 4.43
- ABCC4 (ATP binding cassette subfamily C member 4 (PEL blood group)): cellular pActivity 4.61
- ACHE (acetylcholinesterase (Yt blood group)): biochemical pActivity 4.58
- ADORA3 (adenosine A3 receptor): biochemical pActivity 4.58
- ADRA2A (adrenoceptor alpha 2A): biochemical pActivity 5.23
- CACNA1A (calcium voltage-gated channel subunit alpha1 A): inhibitor
- CACNA1C (calcium voltage-gated channel subunit alpha1 C): inhibitor
- CACNA1D (calcium voltage-gated channel subunit alpha1 D): inhibitor
- CACNA1F (calcium voltage-gated channel subunit alpha1 F): inhibitor
- CACNA1S (calcium voltage-gated channel subunit alpha1 S): inhibitor
- CACNB1 (calcium voltage-gated channel auxiliary subunit beta 1): inhibitor
- CACNB2 (calcium voltage-gated channel auxiliary subunit beta 2): inhibitor
- CACNB3 (calcium voltage-gated channel auxiliary subunit beta 3): inhibitor
- CACNB4 (calcium voltage-gated channel auxiliary subunit beta 4): inhibitor
- CHRM1 (cholinergic receptor muscarinic 1): cellular pActivity 4.91
- CHRM2 (cholinergic receptor muscarinic 2): biochemical pActivity 4.55
- KCNH2 (potassium voltage-gated channel subfamily H member 2): biochemical pActivity 5.54
- PDE4A (phosphodiesterase 4A): inhibitor; biochemical pActivity 5.77
- PDE4B (phosphodiesterase 4B): inhibitor; drug target
- PDE4C (phosphodiesterase 4C): inhibitor; drug target
- PDE4D (phosphodiesterase 4D): inhibitor; drug target
- PTGS1 (prostaglandin-endoperoxide synthase 1): biochemical pActivity 5.03
- SLC6A4 (solute carrier family 6 member 4): biochemical pActivity 5.52
